Organism: Homo sapiens
Source: ENCORI (starBase), predicted sites supported by Argonaute CLIP-seq

Targets (1272):
AAK1, ABCA1, ABHD2, ABHD3, ABHD4, ABL1, ABL2, ABLIM1, AC004223.3, AC008695.1, AC012531.3, AC022384.1, AC068946.2, AC069544.1, AC087721.2, AC132217.2, ACAD9, ACP3, ACTG1, ACTR1A, ACTR2, ACVR1B, ADAM11, ADAM19, ADAMTS1,
ADAMTSL1, ADAMTSL3, ADAR, ADCY9, ADGRL1, AFDN, AFF4, AGAP3, AGGF1, AGO1, AHNAK, AJUBA, AK2, AKIRIN1, AKT1, ALDH1A3, ALG11, ALPL, AMBRA1, ANK2, ANKFY1, ANKLE2, ANKRD13A, ANKRD52, ANKS1A,
ANTXR2, ANXA7, AP000944.5, AP002748.5, AP2B1, AP4E1, APAF1, APH1A, APOOL, APPL2, AREL1, ARFGAP1, ARFGEF2, ARHGAP12, ARHGAP35, ARHGEF3, ARID3B, ARIH1, ARIH2, ARK2C, ARL4D, ARL6IP4, ARNT2, ARPC1A, ARPC5,
ARRDC3, ARSK, ASB1, ASH1L, ASL, ASPH, ASPNAT, ATAD5, ATF2, ATF3, ATG4D, ATG9A, ATP10D, ATP13A3, ATP5MC2, ATP5MC3, ATP6AP1, ATP6V1B2, ATXN2, ATXN2L, ATXN7, B3GALNT2, B3GALT6, B4GALT1, B4GALT2,
BAALC, BACE2, BACH1, BAMBI, BAP1, BAZ1B, BAZ2B, BBS1, BBX, BCAR1, BCAT1, BCL2L11, BCL6, BCL9L, BET1L, BHLHE40, BICRA, BIRC5, BLCAP, BLOC1S3, BLOC1S4, BLOC1S5, BLZF1, BNIP2, BOD1,
BPNT2, BRD4, BRPF3, BRWD1, BSN, BTBD7, BTBD9, C11orf24, C12orf76, C1orf159, C4orf46, C9orf40, CACFD1, CACNA2D1, CALU, CAMKK1, CANT1, CANX, CAPN15, CAPN7, CAPRIN1, CARD8, CARHSP1, CASP6, CAV1,
CAVIN2, CBFB, CBL, CBX1, CBX4, CBX5, CBX6, CCDC71L, CCDC9B, CCL22, CCN5, CCND1, CCND2, CCNJ, CCNT2, CCP110, CD44, CD81, CD82, CDC14A, CDC23, CDC42EP2, CDC42SE1, CDCA4, CDH1,
CDH5, CDK19, CDK6, CDKN1A, CDKN1B, CDR2L, CDX2, CEACAM19, CELF1, CEMIP2, CEP15, CEP44, CERS2, CERT1, CFLAR, CGN, CHAMP1, CHCHD7, CHD2, CHKA, CHKB-CPT1B, CHMP7, CHORDC1, CHRNA2, CHST14,
CHST3, CHTF8, CISH, CLASP1, CLASP2, CLCC1, CLCN5, CLDND1, CLIP2, CLSTN1, CLSTN2, CMPK1, CMTM4, CMTM6, CNIH4, CNNM4, CNOT11, CNOT2, CNOT6, CNOT6L, CNOT9, CNPY3, CNST, COA7, COL18A1,
COL4A1, COLEC12, COPS7B, COPZ1, COQ7, CORO1C, COX15, COX19, COX20, CPLX2, CPT1A, CPT1B, CPTP, CREB1, CREB3L2, CREBL2, CREBRF, CRLF3, CRTC3, CS, CSDE1, CSGALNACT2, CTDSP2, CTDSPL, CTNNA1,
CTSA, CTSB, CTSD, CUX1, CYTH3, DAB2IP, DAG1, DAZAP1, DBT, DCAF7, DCP1A, DCTD, DCTN4, DDHD1, DDHD2, DDIAS, DDIT4, DDN, DDX54, DENND11, DENND4C, DENND6A, DERL2, DERPC, DESI2,
DGCR2, DHX33, DKC1, DLGAP1, DMTF1, DNAJA2, DNAJB6, DNAJC5, DNM2, DNM3, DOC2A, DOK6, DORIP1, DPH2, DPYSL2, DRAM1, DSTN, DUSP3, DUSP5, DUSP9, DVL1, DYNC1LI2, DYRK2, E2F3, E2F7,
EAF1, EDC4, EDEM1, EEF1E1, EEF1E1-BLOC1S5, EEIG1, EFHD1, EFHD2, EFNB2, EFR3A, EGR3, EHF, EIF1, EIF1AD, EIF2AK2, EIF2S3, EIF3J, EIF4H, EIF5A2, ELAVL2, ELL, ELOF1, ELOVL2, ELOVL5, ELOVL6,
ENDOD1, ENO2, ENSA, EPAS1, EPB41L5, EPDR1, EPHA5, ERLIN1, ERP29, EXOC2, EXOC5, EXOC8, EXOSC6, EZH1, FADS1, FADS2, FAIM2, FAM168B, FAM20B, FAM219A, FAM222B, FAM234A, FAM241A, FAM3A, FAM53C,
FAM76B, FAM78A, FAM91A1, FARP1, FAT1, FBN2, FBXO45, FBXW2, FCF1, FDX1, FEM1A, FEM1B, FGFBP3, FGFR3, FHL3, FIGN, FITM2, FKBP15, FLRT2, FMC1-LUC7L2, FMNL2, FNBP1L, FNDC3A, FNDC3B, FOSL2,
FOXF2, FOXJ2, FOXJ3, FOXK1, FOXK2, FOXM1, FOXO3, FOXP1, FRAT2, FRMD4A, FRS2, FSTL1, FTO, FXR2, FZD4, GABARAPL2, GALNT1, GART, GAS1, GATA3, GATA6, GATD1, GCLM, GDA, GEMIN8,
GET4, GFPT1, GHDC, GIGYF1, GIMAP8, GINS1, GINS3, GINS4, GLE1, GLTP, GNAS, GNB4, GNE, GNL3L, GOLGA3, GOLPH3L, GON4L, GOPC, GOT2, GPATCH4, GPBP1L1, GPC4, GPCPD1, GPI, GPR63,
GPRC5A, GRAMD1B, GRB10, GRB2, GRHL2, GRK3, GRSF1, GSE1, GSK3A, GUF1, GYG2, H2AC6, H2AZ2, H3-3B, H3-5, HACD2, HAS3, HDLBP, HEG1, HELLS, HEMK1, HIC2, HID1, HIF1A, HIF1AN,
HMCES, HMGCR, HNRNPA1, HNRNPD, HNRNPK, HNRNPU, HOOK1, HOXA3, HOXB3, HOXC5, HOXD10, HP1BP3, HPCAL1, HPCAL4, HSPA13, HSPBP1, HTATSF1, IBA57, ICAM1, ID2, ID4, IER2, IER3IP1, IER5, IFIT2,
IFNAR2, IGF1R, IGF2, IGF2BP1, IGF2R, IL6ST, INHBB, INO80C, INO80E, INPPL1, IQSEC1, IQSEC2, IRAK3, IRS2, IRS4, ISG20L2, ITCH, ITGA1, ITGB8, JAM3, JARID2, JCAD, JKAMP, JPH1, JPH3,
JRK, JUP, KANSL3, KBTBD2, KBTBD6, KCNC3, KCNK1, KCNS3, KDELR1, KDELR2, KDM1B, KDM4A, KDM5A, KHDC4, KHNYN, KHSRP, KIF1A, KIF1B, KIF2C, KIF3A, KIRREL1, KLC2, KLHDC10, KLHL18, KMT2D,
KPNA5, KPNA6, KRT8, KSR2, LANCL1, LATS1, LBR, LCA5, LCOR, LEMD2, LGALSL, LIF, LIG4, LIMD1, LIMD2, LIN7C, LIX1L, LONRF2, LOXL2, LPGAT1, LPIN3, LPL, LRIF1, LRP12, LRPAP1,
LRRC58, LRRC8A, LRRC8B, LRRFIP1, LSM4, LTBP1, LUC7L2, LYSMD3, LZTR1, LZTS3, M6PR, MACROD2, MAFF, MAFK, MAGED2, MAN1A2, MAP1B, MAP1LC3B, MAP3K11, MAP3K2, MAP3K3, MAP3K7, MAP4, MAP4K4, MAPK1,
MAPK14, MAPK1IP1L, MAPK8, MAPKAPK2, MAPRE2, MARCKS, MAT2A, MAVS, MAZ, MBP, MCCC2, MCM10, MCM5, MDM2, MDM4, MEAK7, MED1, MED13, MED14, MED15, MED9, MEGF9, MESD, MEX3A, MEX3D,
MFN1, MGAT4A, MGRN1, MID1, MIEF1, MINDY2, MKI67, MKRN2, MKS1, MLEC, MLLT10, MMAB, MMADHC, MMP15, MMS22L, MOB1B, MOB3A, MPDU1, MPP7, MPRIP, MPZL1, MRPS18A, MRTFB, MSN, MTF1,
MTF2, MTG2, MTHFD2, MTMR14, MTMR6, MTPN, MTR, MTRNR2L1, MTRNR2L4, MTSS2, MTX3, MVK, MXD4, MXRA7, MYBL1, MYCT1, MYDGF, MYSM1, NAB2, NACC1, NAF1, NAGA, NAP1L4, NAT9, NBL1,
NBR1, NCAPD2, NCDN, NCK2, NCOA2, NDFIP2, NDRG3, NDST1, NDUFA2, NDUFB6, NECAP1, NECAP2, NECTIN2, NECTIN4, NEDD4, NELFA, NET1, NF2, NFAT5, NFE2L1, NFIB, NFIX, NFKBIZ, NFX1, NFYA,
NHLRC2, NHLRC3, NHSL3, NIN, NKTR, NKX3-1, NLE1, NMT1, NNAT, NOL6, NOP16, NOS1AP, NOVA2, NPTX1, NPTXR, NR1D2, NR2C2, NR4A3, NR5A2, NRARP, NRBF2, NRP2, NSD1, NSD2, NSG2,
NSL1, NSMF, NT5E, NTM, NUB1, NUDT15, NUDT16, NUFIP2, NUP43, NUP62, NUSAP1, NXF1, NXPE3, OAS3, OBSCN, OGA, OMA1, OPCML, ORAI3, ORC1, ORC5, ORMDL3, OSBPL1A, OTUB1, OTUD1,
OTUD3, OTUD5, P2RX5-TAX1BP3, P2RY11, P4HA1, PACS1, PAFAH1B1, PAICS, PALM2AKAP2, PAN2, PANK2, PANX1, PAPOLA, PARD6B, PATL1, PAWR, PCBD1, PCBD2, PCDH1, PCDH19, PCMTD1, PDCL, PDE1C, PDE4A, PDE7A,
PDGFB, PDHX, PDP1, PDPK1, PDPR, PEAR1, PEDS1-UBE2V1, PEG10, PEX14, PGAM5, PGAP1, PHAF1, PHC2, PHF12, PHLPP2, PIK3R3, PIM3, PIP4P1, PISD, PITPNA, PKD1, PLA2G15, PLBD2, PLEKHA1, PLEKHA2,
PLEKHA3, PLEKHG4, PLEKHJ1, PLLP, PLPPR2, PLXNA2, PM20D2, PML, POFUT1, POFUT2, POGK, POGLUT3, POLR1B, POLR1G, POLR2D, POLR3D, POLR3K, POU2F2, PPFIBP1, PPIE, PPIP5K2, PPM1F, PPM1L, PPP1R15B, PPP2R5C,
PPP3CB, PPP4R3B, PPP6R2, PPP6R3, PRDM1, PRDX6, PRELID2, PREX1, PRKAA2, PRKACA, PRKAG2, PRKAR2A, PRKCI, PRLR, PRMT2, PRMT2IP, PRPF19, PRRC1, PRRT3, PRTG, PSD, PSIP1, PSMD13, PSMD3, PSMD8,
PTAR1, PTBP1, PTGR3, PTK2B, PTP4A2, PTPN11, PTPN18, PTPN4, PTPRJ, PTPRT, PUM2, PURB, PVR, PXMP4, PXN, R3HDM2, R3HDM4, RAB21, RAB25, RAB35, RAB39A, RAB7A, RABGAP1, RACGAP1, RALBP1,
RAP1A, RAP2A, RAP2B, RAPGEF1, RAPGEF2, RAPGEF5, RAPGEF6, RAPH1, RARG, RARS1, RB1CC1, RBBP7, RBM12B, RBM14, RBM27, RBM33, RBM7, RBPJ, RBSN, RC3H2, RCHY1, RCOR1, RCSD1, RDH10, RECQL4,
RERE, REXO1, REXO4, RFC5, RFFL, RFLNB, RHOA, RHOT2, RHOU, RILPL2, RIMKLB, RIMS3, RLF, RLIM, RNF114, RNF121, RNF125, RNF207, RNF215, RNF220, RNFT2, RORA, RPL13A, RPL15, RPN1,
RPRD1A, RPS3, RREB1, RRP1B, RTL10, RTL6, RTN4R, RXRA, SAE1, SAMD4B, SASH1, SATB2, SAXO6, SCAF11, SCAMP2, SCAMP4, SCAMP5, SCARA3, SCARB2, SCD, SCML1, SCRN1, SDC1, SDC4, SEC14L1,
SEC16A, SEC22C, SELENOI, SELENON, SEMA4C, SEMA6B, SENP5, SENP8, SEPTIN10, SEPTIN4, SEPTIN8, SEPTIN9, SERBP1, SERP1, SERPINE1, SERTAD2, SERTAD3, SESN2, SESN3, SETD5, SEZ6L, SF3A3, SFMBT2, SFRP1, SFT2D3,
SGCB, SGPL1, SGPP1, SH2B1, SH3BP2, SHANK3, SHC1, SHPRH, SIAE, SIK2, SIKE1, SIM2, SIPA1L3, SIRPA, SKA2, SLBP, SLC16A7, SLC17A5, SLC19A1, SLC1A2, SLC22A23, SLC23A2, SLC25A1, SLC25A10, SLC25A14,
SLC25A22, SLC25A37, SLC26A1, SLC26A2, SLC29A4, SLC2A4, SLC2A8, SLC30A4, SLC35E1, SLC35F6, SLC36A1, SLC38A1, SLC38A12, SLC38A2, SLC38A9, SLC43A3, SLC45A3, SLC48A1, SLC52A2, SLC5A3, SLC66A2, SLC6A15, SLC6A17, SLC7A1, SLC7A11,
SLC7A2, SLC7A5, SLC7A6, SLC9A6, SLMAP, SMAD2, SMAD3, SMCR8, SMG1, SMG5, SMG6, SMIM7, SMURF1, SNTB2, SNU13, SNX1, SNX11, SNX12, SNX27, SNX4, SOBP, SOCS5, SOD2, SON, SORBS1,
SORD, SORT1, SOX18, SPAG9, SPATA2L, SPIRE1, SPPL3, SPRTN, SPRY4, SPTBN1, SRP68, SRPK1, SRSF1, SRSF3, SRSF6, SSH2, SSR1, SSR3, STARD3, STAT2, STAT3, STAT6, STC2, STIM2, STK24,
STK4, STK40, STRIP1, STRN, SUDS3, SUMF2, SUN1, SUN2, SUSD6, SWAP70, SYN2, SYNPO, SYP, SZRD1, TAB1, TADA2B, TAF3, TAF8, TAGLN2, TAPT1, TATDN2, TAX1BP3, TBC1D20, TBC1D24, TBL1X,
TBL1XR1, TBP, TDG, TENT4B, TENT5A, TET2, TEX261, TFAP2C, TFCP2L1, TFPI, TFRC, TGFBR1, TGFBR3, TGOLN2, THBD, THBS1, THOC5, TIAM1, TIMM10B, TINAGL1, TK1, TLE3, TLE5, TMCC2, TMED2,
TMED3, TMED5, TMED9, TMEM101, TMEM109, TMEM120B, TMEM121B, TMEM123, TMEM164, TMEM167B, TMEM168, TMEM170B, TMEM182, TMEM222, TMEM223, TMEM245, TMEM248, TMEM250, TMEM259, TMEM33, TMEM41A, TMEM97, TMT1A, TMX1, TNFAIP2,
TNFRSF10B, TNFRSF10D, TNFRSF12A, TNKS2, TNPO1, TNPO2, TNPO3, TNRC6B, TOB2, TOLLIP, TOMM40L, TOR1AIP2, TP53I11, TP53INP1, TP53INP2, TRA2B, TRAF2, TRAPPC13, TRIB1, TRIB3, TRIM11, TRIM2, TRIM25, TRMT2A, TRNT1,
TRPC1, TSC1, TSKU, TSPAN9, TTC1, TULP4, TWSG1, U2AF2, UAP1, UBA1, UBALD2, UBE2I, UBE2K, UBE2L3, UBE2V1, UBE2Z, UBE3C, UBIAD1, UBN1, UBN2, UBQLN4, UBTF, UBXN2B, UGGT1, ULK1,
UNC5B, UNC93B1, UNKL, URGCP, USP12, USP25, USP46, UTP14C, UTP15, UVRAG, VAMP3, VANGL2, VASH1, VCL, VEGFA, VEGFB, VGLL3, VPS13D, VPS26C, VPS37B, VPS4A, VPS50, WARS1, WASF2, WASHC4,
WDFY1, WDFY2, WDR1, WDR26, WDR45B, WDR48, WDR74, WEE1, WIPF2, WNK1, WSB1, WWC2, XIAP, XPNPEP3, XRN1, XXYLT1, YAP1, YIPF5, YTHDF1, YWHAG, YWHAQ, ZBED10P, ZBTB34, ZBTB39, ZBTB4,
ZBTB40, ZBTB43, ZBTB5, ZBTB7A, ZC3H12C, ZC3H4, ZC3HAV1, ZCCHC24, ZCCHC3, ZDHHC17, ZDHHC18, ZDHHC21, ZDHHC22, ZDHHC7, ZDHHC9, ZFAND5, ZFP36L1, ZFP91, ZFYVE1, ZIC5, ZKSCAN1, ZKSCAN8, ZMYM3, ZMYND11, ZNF134,
ZNF197, ZNF207, ZNF24, ZNF264, ZNF273, ZNF280B, ZNF280C, ZNF282, ZNF317, ZNF367, ZNF451, ZNF460, ZNF502, ZNF512B, ZNF516, ZNF562, ZNF667, ZNF714, ZNF827, ZNHIT6, ZNRF3, ZWINT

microRNA: hsa-miR-10a-5p
